PRDM8 (Homo sapiens): relations recorded in MSigDB transcription factor motif sets

PRDM8 has its expression controlled by ATF2; CEBPD; FOXO4; GATA1; LHX3; MAZ; MYOG; NF1; NFIL3; NKX2-1; PAX4; PBX1; PDX1; PITX2; POU1F1; POU2F1; PRRX2; REPIN1; SOX9; SP1; SP3; TAL1; TCF3; TCF4; TFAP4.
PRDM8 has its expression controlled by TP53; VSX1; ZIC3.